GO term: adenosine deaminase activity
Species: Bos taurus
Database: Gene Ontology annotations
Description: Catalysis of the reaction: adenosine + H2O = inosine + NH4+.
Identifier: GO:0004000
Synonyms: adenosine deaminase reaction
Parent terms: is a hydrolase activity, acting on carbon-nitrogen (but not peptide) bonds, in cyclic amidines; is a deaminase activity
Child terms with annotated genes: tRNA-specific adenosine deaminase activity (4)
Aspect: molecular function
Evidence codes: IBA biological aspect of ancestor; IEA electronic annotation; ISS sequence or structural similarity

Genes annotated directly (4):
- ADA (adenosine deaminase): enables, IEA; ISS; IBA
- ADA2 (adenosine deaminase 2): enables, IEA; IBA
- LACC1 (laccase domain containing 1): enables, IBA; IEA
- MAPDA (N6-Methyl-AMP deaminase): enables, IBA

Genes annotated directly: enables, IEA (6):
- ADAR (adenosine deaminase RNA specific)
- ADAD2 (adenosine deaminase domain containing 2)
- ADARB1 (adenosine deaminase RNA specific B1)
- ADAT1 (adenosine deaminase tRNA specific 1)
- ADAD1 (adenosine deaminase domain containing 1)
- ADARB2 (adenosine deaminase RNA specific B2 (inactive))

Further genes annotated to more specific terms (1):
- ADAT2 (adenosine deaminase tRNA specific 2)
